GO term: negative regulation of mitochondrial fission
Species: Homo sapiens
Database: Gene Ontology annotations
Description: Any process that decreases the rate, frequency or extent of mitochondrial fission. Mitochondrial fission is the division of a mitochondrion within a cell to form two or more separate mitochondrial compartments.
Identifier: GO:0090258
Synonyms: negative regulation of mitochondrial division
Parent terms: is a negative regulation of organelle organization; is a negative regulation of developmental process; is a regulation of mitochondrial fission
Regulates: negatively regulates mitochondrial fission
Aspect: biological process
Evidence codes: IEA electronic annotation; IMP mutant phenotype; ISS sequence or structural similarity

Genes annotated directly (5):
- C11orf65 (chromosome 11 open reading frame 65): involved in, ISS
- PRKN (parkin RBR E3 ubiquitin protein ligase): involved in, IEA
- PPARG (peroxisome proliferator activated receptor gamma): involved in, IMP (occurs in smooth muscle cell of the pulmonary artery) PMID:29182484
- PINK1 (PTEN induced kinase 1): involved in, IMP PMID:19279012
- MAPT (microtubule associated protein tau): involved in, IMP (occurs in hippocampal pyramidal neuron) PMID:22920254
